Organism: Drosophila melanogaster
Source: FlyEnrichr library GO Biological Process 2018
Set type: genes annotated to a Gene Ontology biological process

Genes (10):
RabX4, Rab3, Rab26, Rab27, Tomosyn, Rab8, l(2)gl, Rab10, corn, jar

Gene list: regulation of exocytosis (GO:0017157)
